# Gtf3a (general transcription factor III A)

Organism: Mus musculus
Source: DoRothEA, low-confidence levels D and E
Confidence scale: A (highest, curated) to E (lowest, predicted from motifs or co-expression)

Confidence E, positive mode of regulation (1182):
1110065P20Rik 1600014C10Rik 1700123O20Rik 1810055G02Rik 5730409E04Rik Aars1 Abcb6 Abce1 Acat1 Aco1 Acot11 Acot13 Actl6a Actr1a Acyp2 Adck1 Adm Ado Adsl Ahsa1 Aida Aifm1 Aifm2 Aimp2 Ak1
AK157302 Ak2 Aktip Aldh6a1 Alg2 Alg3 Alg5 Alg8 Alkbh2 Amz2 Anapc13 Anapc15 Anapc15-ps Anapc5 Anapc7 Ankrd13d Anxa5 Ap2m1 Ap3s1 Apex1 Apoo Aprt Arcn1 Arf4 Arl1
Armc6 Arpc2 Arpc3 Arpc5l Arxes1 Arxes2 Asnsd1 Atad3a Atf4 Atg3 Atg4a Atg4a-ps Atg5 Atic Atox1 Atp23 Atp5f1c Atp5f1e Atp5mc3 Atp5me Atp5mf Atp5mg Atp5mj Atp5mk Atp5pb
Atp5pd Atp5pf Atp5po Atp6v1e1 Atxn10 AU015836 Aurkaip1 Aven B3galt6 B4galt2 Babam1 Bag1 Bag3 Banf1 BC003965 Bccip Bcl7b Bean1 Bhlhe40 Bid Bin1 Blvra Bms1 Bnip1 Bod1
Bola3 Bop1 Bpgm Brix1 Brk1 Btbd6 Btf3 Bud31 Bysl Bzw1 Bzw2 C1galt1c1 C1qbp Cacna1d Cacybp Calcoco1 Calu Capns1 Cbx3 Ccdc124 Ccdc167 Ccdc86 Ccm2 Ccnq Ccpg1
Cct2 Cct3 Cct4 Cct5 Cct6a Cct7 Cct8 Cdc123 Cdc26 Cdk2ap1 Cdk4 Cdk8 Cdkn2d Cdv3 Cfap36 Cfl1 Chac2 Chchd1 Chchd2 Chchd3 Chchd4 Chd1l Chd6 Chmp2a Ciao2a
Ciapin1 Cibar1 Cinp Cisd1 Cisd2 Cisd3 Ckap4 Clpb Clpp Clptm1l Cmc2 Cmpk1 Cmss1 Cnih1 Coa4 Coa6 Coa8 Colgalt1 Commd1 Commd10 Commd1b Commd3 Commd6 Commd7 Commd8
Commd9 Cope Coprs Cops3 Cops4 Cops5 Cops6 Cops9 Copz1 Coq2 Coq3 Cox10 Cox14 Cox17 Cox4i1 Cox5b Cox5b-ps Cox6b1 Cox6c Cox7a1 Cox7a2 Cox7a2l Cox7b Cox7c Coxfa4
Creb3 Creld2 Crls1 Cse1l Ctdnep1 Ctps1 Ctu2 Cwc15 Cwc27 Cyb5b Cyc1 Cyrib D030056L22Rik D8Ertd738e Dad1 Dap3 Dbi Dcaf13 Dctd Dctn3 Dctn6 Dctpp1 Dcun1d5 Ddx10 Ddx49
Decr1 Denr Derl1 Desi1 Dexi Dguok Dimt1 Dkc1 Dlat Dlx5 Dnaja3 Dnajb11 Dnajc15 Dnajc19 Dnajc25 Dnajc7 Dnajc8 Dpagt1 Dph2 Dph3 Dph5 Dpm2 Dpy30 Drap1 Drg1
Dtd2 Dtnbp1 Dtymk Dusp12 Dynlrb1 Dysf E2f4 Ears2 Ebag9 Ebna1bp2 Ece2 Echdc1 Ecpas Eef1b2 Eef1d Eef1e1 Eef2kmt Ei24 Eif2a Eif2b1 Eif2b3 Eif2s1 Eif2s2 Eif3f Eif3h
Eif3i Eif3j1 Eif3j2 Eif3k Eif3m Eif4e Eif4e2 Eif4ebp1 Eif4g3 Eif5a Eif5b Eipr1 Elavl1 Elob Eloc Emc3 Emc4 Emc8 Emg1 Eno1 Eno1b Enoph1 Entr1 Eny2 Eral1
Ercc1 Ergic2 Ergic3 Eri1 Eri3 Erp44 Exosc1 Exosc5 Faf1 Fahd1 Fam120a Fam174c Fam216a Fam220a Fam98a Farsb Fbxo5 Fdx1 Fh1 Fibp Ficd Fitm2 Fkbp1a Fkbp2 Fkbp3
Flad1 Flot1 Ftsj1 Fundc2 Fus Fxn Gadd45gip1 Gar1 Gars1 Gcsh Gde1 Gdi2 Gemin6 Gemin7 Get3 Ggct Ggps1 Ghitm Glrx3 Glrx5 Gmfg Gng10 Gng5 Gnl2 Gnl3
Gnpat Gon7 Gosr2 Gpatch11 Gpatch4 Gpi1 Gpn1 Gpx1 Grb2 Gsto1 Gtf2a2 Gtf2e2 Gtf2f2 Gtf3c6 Gtpbp8 Gypc H13 H2az1 H2az2 Hagh Hars1 Haus1 Haus6 Hax1 Hbs1l
Hccs Hddc2 Heatr3 Hebp2 Higd1a Higd2a Hikeshi Hint1 Hint2 Hmbs Hnrnpab Hpf1 Hras Hscb Hsd17b10 Hsdl2 Hsp90aa1 Hsp90b1 Hspa5 Hspa8 Hspa9 Hspd1 Hsph1 Iah1 Iars1
Icmt Ifrd2 Ikbip Imp3 Imp4 Impdh1 Impdh2 Ints10 Ints13 Ipo5 Irak1 Isca1 Isoc2a Isoc2b Isy1 Itgae Itgb1bp1 Jtb Kars1 Kcmf1 Kdelr2 Kdelr3 Kdg4 Kif1c Knstrn
Kpna2 Kpna3 Lactb2 Lage3 Lamtor2 Lamtor5 Lap3 Lcmt1 Ldha Ldhb Llph Lmnb2 Lmo7 Lpcat1 Lrr1 Lrrc59 Lsm1 Lsm10 Lsm12 Lsm2 Lsm3 Lsm4 Lsm5 Lsm6 Lsm7
Ltap1 Ltv1 Lyar Lypla1 Lyrm2 Lyset Lysmd2 Mad2l2 Magoh Mak16 Malsu1 Manf Map2k1 Map2k2 Map4 Mapkap1 Mapkapk3 Mars1 Mbd2 Mbd3 Mcts1 Mcur1 Mdfic Mdh1 Mdh2
Me2 Mecr Med8 Memo1 Mettl1 Mettl23 Mettl5 Mettl9 Mff Micos10 Micos13 Mien1 Mif Mims1 Mkks Mlec Mlf2 Mlh1 Mlx Mnat1 Mocos Mocs2 Mon1a Morn2 Mpc1
Mpc2 Mpdu1 Mpg Mpv17l2 Mrpl1 Mrpl11 Mrpl12 Mrpl13 Mrpl14 Mrpl15 Mrpl16 Mrpl17 Mrpl18 Mrpl19 Mrpl20 Mrpl21 Mrpl22 Mrpl24 Mrpl27 Mrpl28 Mrpl3 Mrpl30 Mrpl33 Mrpl34 Mrpl35
Mrpl36 Mrpl37 Mrpl39 Mrpl4 Mrpl40 Mrpl42 Mrpl45 Mrpl47 Mrpl48 Mrpl50 Mrpl51 Mrpl52 Mrpl57 Mrpl58 Mrpl9 Mrps10 Mrps11 Mrps12 Mrps15 Mrps16 Mrps17 Mrps18b Mrps18c Mrps21 Mrps22
Mrps23 Mrps27 Mrps28 Mrps30 Mrps33 Mrps34 Mrps35 Mrps5 Mrps7 Mrto4 Msantd3 Msra Mtch2 Mterf3 Mtfp1 Mtfr1 Mthfd1l Mtif3 Mtln Mtres1 Mtrf1l Mycbp Mydgf Myg1 Naa10
Naa20 Naa38 Nabp2 Naca Nans Nap1l1 Nat10 Naxe Ncbp2 Ndc1 Ndufa1 Ndufa12 Ndufa2 Ndufa6 Ndufa8 Ndufa9 Ndufab1 Ndufaf1 Ndufaf2 Ndufaf4 Ndufaf5 Ndufaf8 Ndufb1 Ndufb2 Ndufb3
Ndufb4 Ndufb6 Ndufb9 Ndufc2 Ndufs3 Ndufs4 Ndufs5 Ndufs6 Ndufs8 Ndufv2 Nedd8 Neil2 Nelfe Nf2 Nfu1 Nhp2 Nifk Nip7 Nipa2 Nle1 Nln Nme1 Nme2 Nmi Nmt1
Nol10 Nol7 Nomo1 Nop10 Nop56 Nopchap1 Npm3 Nr2c2ap Nrbp2 Nrdc Nsmaf Nt5c3b Ntan1 Ntaq1 Ntmt1 Nubp1 Nudc Nudcd1 Nudcd2 Nudt1 Nudt15 Nufip1 Numa1 Nup188 Nup88
Nus1 Nutf2 Nutf2-ps1 Nxpe3 Oaz1 Ogfod1 Ola1 Ostc Ostm1 Oxnad1 Pa2g4 Pacc1 Paics Paip1 Pak1ip1 Park7 Parl Parp1 Parvb Pcmt1 Pdap1 Pdcd2 Pdcd5 Pdha1 Pdhb
Pdia4 Pdia6 Pdss1 Pdzd11 Pea15a Pef1 Pemt Pet100 Pfas Pfdn1 Pfdn2 Pfdn4 Pfdn5 Pfdn6 Pfn1 Pgam5 Phb1 Phf5a Pigx Pin1 Pin1rt1 Pin4 Pinx1 Pithd1 Pitpnb
Pkn1 Plgrkt Pno1 Pold2 Poldip2 Pole3 Pole4 Polr2d Polr2e Polr2g Polr2i Polr2j Polr2k Polr2l Polr3k Pomp Pop4 Pop5 Pop7 Ppa1 Ppcs Ppia Ppib Ppif Ppil1
Ppm1g Ppp1ca Ppp1cc Ppp1r14b Ppp2r3c Ppp6c Pradc1 Praf2 Prdx1 Prdx3 Prdx4 Preb Prelid1 Prelid3b Prkag1 Prkdc Prkra Prmt3 Prps1 Prps1l3 Prxl2c Psenen Psma1 Psma2 Psma3
Psma4 Psma5 Psma7 Psmb1 Psmb2 Psmb3 Psmb5 Psmb6 Psmb7 Psmc2 Psmc3 Psmc4 Psmc5 Psmd1 Psmd13 Psmd14 Psmd2 Psmd4 Psmd9 Psme1 Psme2 Psme2b Psmg1 Psmg3 Ptdss1
Ptges2 Ptma Ptp4a2 Ptpmt1 Ptprf Ptrh2 Pts Pum3 Pus1 Pus7 Pwp1 Pycr1 Pyurf Qrsl1 Qtman R3hdm1 Rab13 Rab29 Rab4a Rabepk Rabif Rabl3 Rack1 Rad23a Rad23b
Rad51b Rala Ran Ranbp1 Rangrf Rap1gds1 Rbfa Rbis Rbm18 Rbm19 Rbx1 Rcc1 Rcc1l Rdh14 Rexo2 Rfc4 Rfk Rhoa Riok1 Riox2 Rnaseh2b Rnf130 Rnf181 Rnf7 Rnf8
Romo1 Rp9 Rpa3 Rpap3 Rpe Rpf1 Rpf2 Rpia Rpl11 Rpl12 Rpl14 Rpl19 Rpl21 Rpl22l1 Rpl23 Rpl24 Rpl26 Rpl29 Rpl3 Rpl30 Rpl31 Rpl32 Rpl34 Rpl35 Rpl35a
Rpl36al Rpl37 Rpl38 Rpl4 Rpl6 Rpl8 Rpl9-ps1 Rpn1 Rpn2 Rpp38 Rpp40 Rps13 Rps15 Rps17 Rps18 Rps19bp1 Rps2 Rps25 Rps27a Rps27rt Rps3a1 Rps5 Rps6 Rps6ka4 Rps8
Rpusd3 Rpusd4 Rrp15 Rrp36 Rrs1 Rsad1 Rsl1d1 Rsl24d1 Rtraf Ruvbl1 Ruvbl2 Rwdd1 Rwdd2b Rwdd4a Rxylt1 S100a11 Sae1 Samm50 Sap18 Sap18b Sar1a Scfd2 Scnm1 Scoc Sdf2l1
Sdhaf3 Sdhb Sdhd Sec11a Sec11c Sec13 Sec61a1 Sec61b Sec61g Sec63 Selenos Senp3 Serbp1 Sergef Serpinh1 Set Setd3 Sf3a3 Sf3b5 Sf3b6 Sfxn4 Sh3bgrl3 Shisa5 Shmt2 Sigmar1
Sir2l1 Skic8 Skp1 Slbp Slc16a1 Slc25a11 Slc25a19 Slc25a26 Slc25a39 Slc25a5 Slc25a51 Slc2a6 Slc35b1 Slc35f2 Slc39a3 Slc5a6 Slc9b2 Slirp Smdt1 Smim10l1 Smim13 Smim19 Smim20 Smim26 Smyd2
Smyd5 Snapc5 Snapin Snf8 Snn Snrnp25 Snrnp27 Snrpb2 Snrpc Snrpd1 Snrpd2 Snrpd3 Snrpe Snrpf Snrpg Snu13 Snx10 Snx17 Snx3 Sod1 Spag7 Spata24 Spcs2 Spg21 Srm
Srp14 Srp19 Srp68 Srp9 Srprb Ss18l2 Ssb Ssbp1 Ssna1 Ssr1 Ssr2 Ssr3 Ssrp1 Ssu72 St6galnac4 St6galnac6 Stat1 Stip1 Stn1 Stoml2 Strap Stub1 Stx2 Stx8 Sub1
Suclg1 Sumo1 Sumo2 Surf2 Suv39h2 Svbp Taco1 Taf13 Tars1 Tbc1d7 Tbca Tbcb Tbpl1 Tbrg4 Tceal8 Tcof1 Tektip1 Tesk1 Tex30 Thap4 Thoc3 Thoc7 Thsd4 Thyn1 Tigar
Timeless Timm10 Timm13 Timm17a Timm17b Timm21 Timm22 Timm23 Timm50 Timm8a1 Timm8b Timm9 Timmdc1 Tiprl Tma16 Tma7 Tmed10 Tmed2 Tmed9 Tmem11 Tmem126a Tmem126b Tmem147 Tmem167 Tmem183a
Tmem205 Tmem208 Tmem214 Tmem223 Tmem230 Tmem250 Tmem258 Tmem70 Tmx2 Tnip1 Tnip2 Tomm22 Tomm40l Tor1a Tpcn1 Tpd52 Tpd52l2 Tpmt Tprkb Tpt1 Traf3 Tram1 Trappc3 Triap1 Trmt1
Trmt10c Trmt112 Trnt1 Trub2 Tsen15 Tsfm Tspan17 Tsr3 Tssc4 Ttc1 Ttc39c Ttl Tubb5 Tubg1 Tufm Twf1 Txn1 Txn2 Txndc17 Txndc9 Txnl1 Txnl4a Tyw2 Tyw3 Uba3
Ubac1 Ube2b Ube2d1 Ube2d2a Ube2e3 Ube2f Ube2g2 Ube2j1 Ube2k Ube2l3 Ube2m Ube2q1 Ube2t Ube3d Ubl7 Ubxn8 Uchl3 Uchl4 Uchl5 Ufc1 Ugp2 Uqcc2 Uqcr10 Uqcr11 Uqcrb
Uqcrh Uqcrq Uri1 Uros Usb1 Use1 Usp39 Utp11 Utp18 Utp4 Utp6 Uxs1 Uxt Vac14 Vars1 Vbp1 Vcp Vdac1 Vdac3 Vma21 Vopp1 Vps29 Vti1b Wars1 Wdr12
Wdr4 Wdr46 Wdr5 Wdr77 Wiz Wsb2 Xpo5 Xpot Xrcc6 Xtbd1 Yars1 Yars2 Ybey Yif1a Ykt6 Ypel1 Ywhab Ywhae Zbtb8os Zcchc17 Zcrb1 Zdhhc16 Zfand6 Zfp354a Zfp422
Zfp637 Zkscan16 Zmpste24 Znhit1 Znrd2 Zpr1 Zswim7
